# GATAD2B (GATA zinc finger domain containing 2B)

Organism: Homo sapiens
Source: ChEA3 tissue library, upper GI
Content: genes co-expressed with the factor in samples of this tissue

Co-expressed genes (300):
GAS1 RP11-757C15.4 ATAD2B MVB12A KRT8P51 NRIP3 MSX2 IL17B ENPP7P10 PTMAP8 NOL8 RPUSD2 ZNF559-ZNF177 PHF21A ACOX3 FAN1 RP11-161H23.8 EFNB3 RP11-261C10.7 COL24A1 GDF6 CNGA3 HSPA1A RADIL FBXO5
FTH1P3 FAM133CP PPP1R8 SRGAP2D PGGT1B PGAM1P5 RP11-159H22.1 RP11-112N19.2 FOS ABCG5 RP11-613F7.1 ZNF449 RP11-95P9.1 SNX7 ZNF618 SOST IL17RD ATF2 RP11-558O12.1 PRX OR2A9P CMB9-22P13.1 PSTK METTL15 AC105402.3
AP000866.1 TWIST2 METTL6 DIP2B FRMD8P1 GPC4 ANKRD36BP1 SFMBT2 THUMPD3 RP11-477G18.1 CITED2 ELOCP33 CHST3 PIP4P2 ZKSCAN8 AC013399.3 CPHL1P RP4-778K6.1 COLGALT2 H2BW2 KDM1B WHAMMP2 IER5 PMS2P3 TMEM213
MDGA1 TECPR1 SCFD1 DDX31 MAGOH RP11-57C13.5 INTS9 CYCS THSD7A CASP14 HYPK IGDCC3 ZNF214 COA5 HOXC4 MSANTD2 UPF3AP2 SLC2A9 ZFHX4 JCAD SS18L1 CLMN CTD-2369P2.12 GFM2 SLC33A2
AC013429.5 CD55 CYP27C1 ZNF354A RP11-428G5.7 CBX4 CA5BP1 ESD SIK1 FGF1 ARID2 RP11-390M11.1 AC010240.2 AP4E1 RENBP CCN2 CHD1 DUSP19 AC005086.2 USP42 TSPYL2 TMEM160 ANKDD1B TCEA1P2 YBEY
KIF3C EMC10 SNIP1 ZNF100 IGHVII-44-3 EXOG CNNM3 DPP4 RPL32P34 USP1 SPCS2 PSORS1C1 ZNF207 ZNF132 RP11-615I16.1 TNRC6C TASOR2 LEO1 RP11-12A20.6 TRIM33 RPSA2 BBS2 AC009237.11 GFPT1 HNF4G
CTDSPL RP11-542C16.2 SNRPCP11 FREM1 KB-1907C4.2 ZNF99 RPS2P52 SNRPCP10 HSPA1B CTD-2108O9.4 UPF3A PNPLA1 BCLAF1P2 RP1-308E4.1 GOLT1B ZNF735 RP11-453N18.1 PIBF1 TUBB3P1 PPIAP23 DHX40 H2AZP4 TBCK DEPDC5 MTND2P18
CTD-2248H3.1 RP1-140J1.4 FTH1P10 BPTF ERLIN1 CLIC2 COPA TRIM45 NRDE2 BCL2L14 RP11-267J23.4 CD6 SNRNP35 HDAC6 RP3-423B22.5 NUP155 VWA5B1 POLR3C GAGE12E LONRF2 MEX3A THPO RPS12P24 TMSB10P1 SGCB
OTUD1 TSPAN5 FBXW12 GRP FLVCR1 FUT4 UBE2M AF186192.5 RP11-350E12.5 AC083873.4 MYLIP MMADHC CSRNP2 SETP6 GPR20 RP11-377D9.1 RPL5P35 PEG3 STAT4 PNRC1 NKRF OXTR C10orf67 RTL5 GPCPD1
RPS23P9 SEC24A DDX20 DCAF4L1 GPRASP3 APC KLHL42 ZNF300 MTND2P22 RPSAP61 HNRNPA1P67 ZCCHC8 PATE4 AKAP17A TMEM156 MAN1B1 CELP ARRDC3 FBXO27 VPS26A UPF3AP3 PLEKHA5 RP11-567M21.3 MOBP SEMA4F
POC1B RPL21P39 EXOC5 LSM3P5 SETBP1 EPHA4 NCMAP GRAMD1A NKAIN2 STAG3L5P COX6B2 BCAS3 TAF7 RPL21P8 SIRT4 CTAGE15 DNAL4 RP11-481E4.1 RPL23AP38 MAP10 AC090154.1 RPL23AP75 EPS15P1 CPNE8 HMBOX1
GALNT7 MEF2D EID3 ACY3 RPL12P20 AQP6 DNTTIP1 APBB2 SPMIP8 CISD1 GABRA1 MTND2P29 RP11-369G6.2 C10orf71 FAR2P3 ZC2HC1A FGF22 AC009245.3 LRRC3 PRR5-ARHGAP8 COG6 KDM4D TCEA1P4 OGA OTUD7B
